TSC22D3
Homo sapiens, miEAA, NPInter mature

microRNAs (147):
hsa-miR-100-3p hsa-miR-103a-2-5p hsa-miR-105-3p hsa-miR-1183 hsa-miR-1185-5p hsa-miR-1197 hsa-miR-1207-3p hsa-miR-1226-3p hsa-miR-1229-3p hsa-miR-1233-3p hsa-miR-1237-3p hsa-miR-1238-3p hsa-miR-124-3p hsa-miR-1243 hsa-miR-1256 hsa-miR-1257 hsa-miR-125a-3p hsa-miR-125b-2-3p hsa-miR-1267 hsa-miR-127-3p hsa-miR-1270 hsa-miR-1271-5p hsa-miR-128-3p hsa-miR-1285-3p hsa-miR-129-1-3p
hsa-miR-129-2-3p hsa-miR-1299 hsa-miR-132-3p hsa-miR-1322 hsa-miR-1323 hsa-miR-135a-5p hsa-miR-135b-3p hsa-miR-141-3p hsa-miR-143-3p hsa-miR-148a-3p hsa-miR-150-3p hsa-miR-15a-3p hsa-miR-15b-3p hsa-miR-16-1-3p hsa-miR-185-3p hsa-miR-186-3p hsa-miR-187-3p hsa-miR-188-3p hsa-miR-18a-3p hsa-miR-18b-3p hsa-miR-192-3p hsa-miR-195-3p hsa-miR-200a-3p hsa-miR-203a-3p hsa-miR-2110
hsa-miR-212-3p hsa-miR-221-3p hsa-miR-222-3p hsa-miR-296-3p hsa-miR-29a-3p hsa-miR-29b-2-5p hsa-miR-29c-3p hsa-miR-302a-3p hsa-miR-302c-3p hsa-miR-302d-3p hsa-miR-3065-3p hsa-miR-30a-3p hsa-miR-30d-3p hsa-miR-30e-3p hsa-miR-31-3p hsa-miR-3115 hsa-miR-3117-3p hsa-miR-3138 hsa-miR-3144-3p hsa-miR-3148 hsa-miR-3150a-3p hsa-miR-3153 hsa-miR-3155a hsa-miR-3165 hsa-miR-3175
hsa-miR-3182 hsa-miR-3187-3p hsa-miR-320a-3p hsa-miR-320b hsa-miR-320c hsa-miR-320d hsa-miR-323b-3p hsa-miR-325 hsa-miR-362-3p hsa-miR-372-3p hsa-miR-373-3p hsa-miR-379-3p hsa-miR-410-3p hsa-miR-411-3p hsa-miR-424-3p hsa-miR-425-3p hsa-miR-4255 hsa-miR-4279 hsa-miR-4300 hsa-miR-4306 hsa-miR-4429 hsa-miR-4770 hsa-miR-484 hsa-miR-495-3p hsa-miR-497-3p
hsa-miR-499a-3p hsa-miR-505-3p hsa-miR-510-5p hsa-miR-516b-3p hsa-miR-520a-3p hsa-miR-520b-3p hsa-miR-520c-3p hsa-miR-520d-3p hsa-miR-520e-3p hsa-miR-520f-3p hsa-miR-520g-3p hsa-miR-520h hsa-miR-545-3p hsa-miR-548d-3p hsa-miR-548g-3p hsa-miR-548o-3p hsa-miR-548t-5p hsa-miR-548u hsa-miR-548v hsa-miR-548x-3p hsa-miR-561-3p hsa-miR-5688 hsa-miR-576-3p hsa-miR-582-3p hsa-miR-586
hsa-miR-592 hsa-miR-593-3p hsa-miR-6088 hsa-miR-612 hsa-miR-620 hsa-miR-635 hsa-miR-642a-5p hsa-miR-653-5p hsa-miR-656-3p hsa-miR-664a-3p hsa-miR-6838-5p hsa-miR-711 hsa-miR-744-3p hsa-miR-875-3p hsa-miR-877-3p hsa-miR-890 hsa-miR-920 hsa-miR-939-5p hsa-miR-942-5p hsa-miR-96-3p hsa-miR-99a-3p hsa-miR-99b-3p
